# HSF4 (heat shock transcription factor 4)

Organism: Homo sapiens
Source: TFLink, small- and large-scale evidence

Targets (17):
- CRYGC (crystallin gamma C)
- DNASE2B (deoxyribonuclease 2 beta)
- EPM2AIP1 (EPM2A interacting protein 1)
- H2AC20 (H2A clustered histone 20)
- H2AC4 (H2A clustered histone 4)
- H2AC7 (H2A clustered histone 7)
- H2BC21 (H2B clustered histone 21)
- H2BC4 (H2B clustered histone 4)
- H2BC9 (H2B clustered histone 9)
- H3C1 (H3 clustered histone 1)
- H4C1 (H4 clustered histone 1)
- HIF1A (hypoxia inducible factor 1 subunit alpha)
- MLH1 (mutL homolog 1)
- NPM1 (nucleophosmin 1)
- RAD51 (RAD51 recombinase)
- TSPYL4 (TSPY like 4)
- WDR74 (WD repeat domain 74)
